Spinocerebellar ataxia type 42
Homo sapiens, Orphanet rare diseases and associated genes

A rare, autosomal dominant cerebellar ataxia characterized by pure and slowly progressive cerebellar signs combining gait instability, dysarthria, nystagmus, saccadic eye movements and diplopia. Less frequent clinical signs and symptoms include spasticity, hyperreflexia, decreased distal vibration sense, urinary urgency or incontinence and postural tremor.

Identifier: ORPHA:458803
Parent terms: is a Neurological channelopathy of the central nervous system due to a genetic calcium channel defect; is a Autosomal dominant cerebellar ataxia type III

Associated genes (1):
- CACNA1G (calcium voltage-gated channel subunit alpha1 G): disease-causing germline mutation(s), PMID:26456284 PMID:26715324
